Phenotype: Abnormal carpal morphology
Species: Homo sapiens
Database: Human Phenotype Ontology gene annotations
Description: An abnormality affecting the carpal bones of the wrist (scaphoid, lunate, triquetral, pisiform, trapezium, trapezoid, capitate, hamate).
Identifier: HP:0001191
Synonyms: Abnormal carpal bones; Abnormality of the carpal bones; Anomalous carpal bones; Carpal bone anomalies
Parent terms: is a Abnormal hand morphology; is a Abnormal wrist morphology
Child terms with annotated genes: Carpal osteolysis (3); Accessory carpal bones (2); Abnormal scaphoid morphology (3); Abnormal trapezium morphology (2); Abnormal hamate bone morphology (13); Abnormal capitate bone morphology (13); Abnormally shaped carpal bones (7); Malaligned carpal bone (1); Crowded carpal bones (1); Abnormality of carpal bone ossification (37); Aplasia/Hypoplasia involving the carpal bones (17); Carpal synostosis (38); Fractured carpal bone (1)

Genes with this phenotype in their diseases (8):
- COL2A1 (collagen type II alpha 1 chain): Platyspondylic dysplasia, Torrance type (ORPHA:85166, very frequent)
- ESCO2 (establishment of sister chromatid cohesion N-acetyltransferase 2): Juberg-Hayward Syndrome (OMIM:216100)
- EXT1 (exostosin glycosyltransferase 1): Multiple osteochondromas (ORPHA:321, very rare)
- EXT2 (exostosin glycosyltransferase 2): Multiple osteochondromas (ORPHA:321, very rare)
- NIN (ninein): Seckel syndrome 7 (OMIM:614851, 2/2); Microcephalic primordial dwarfism, Dauber type (ORPHA:319675, frequent)
- RECQL4 (RecQ like helicase 4): Baller-Gerold syndrome (ORPHA:1225, frequent)
- SHOX (SHOX homeobox): Léri-Weill dyschondrosteosis (ORPHA:240, very frequent); Leri-Weill dyschondrosteosis (OMIM:127300); Langer mesomelic dysplasia (ORPHA:2632, very frequent)
- TBX5 (T-box transcription factor 5): Holt-Oram syndrome (OMIM:142900, 40/42)

Further genes annotated to more specific terms (83):
MMP2, PAX3, FLNA, SHH, PTH1R, FLNB, RMRP, HOXD13, ABCC6, BGN, SLC10A7, BPNT2, XYLT1, EIF2AK3, EXOC6B, EVC, WNT7A, NOTCH2, PITX1, CHST3, EVC2, FGFR2, IHH, LMBR1, MACROH2A1,
NXN, HOXA13, COL27A1, GLI1, PRKACA, BMPR1B, ENPP1, APC, PIGV, SMOC1, ROR2, SETD2, DYNC2LI1, PRKACB, MYH3, NANS, SLC35D1, SALL4, DYM, CHSY1, PDE4D, POR, ATP7A, COMP, SLC35B2,
MMP14, NSD1, GPC3, MBTPS1, GDF5, LRP4, TRIP11, MAP3K7, DDR2, GNPTAB, SLC34A2, B3GALT6, CBFB, UFSP2, LONP1, EBP, BNIP1, MATN3, NOG, CANT1, MAFB, XRCC2, LEMD3, EXTL3, RSPRY1,
RBM8A, IDH1, TONSL, ALDH18A1, TRPV4, KIF22, BHLHA9, FGFR3
